Megakaryocyte, Blood
Mus musculus, CellMarker 2.0

Cell Ontology: CL:0000556
Papers: Megakaryocyte-derived microparticles: direct visualization and distinction from platelet-derived microparticles. Blood 2008 (PMID 18802008) | Putative cell type discovery from single-cell gene expression data. Nature methods 2020 (PMID 32424270) | Interactions between lineage-associated transcription factors govern haematopoietic progenitor states. The EMBO journal 2020 (PMID 33103827)
Tissue: Blood
Condition: normal

Marker genes (6):
- Apoe (apolipoprotein E): experiment (PMID 32424270)
- CD42b: experiment (PMID 18802008)
- Itga2b (integrin alpha 2b): reported as CD41; experiment (PMID 18802008, 32424270)
- Pbx1 (pre B cell leukemia homeobox 1): experiment (PMID 32424270)
- Pf4 (platelet factor 4): experiment (PMID 33103827)
- Procr (protein C receptor, endothelial): experiment (PMID 33103827)
